# negative regulation of cytokinesis

Organism: Escherichia coli K-12
Source: Gene Ontology annotations
Aspect: biological process
Evidence codes: IMP mutant phenotype

Any process that stops, prevents, or reduces the frequency, rate or extent of the division of the cytoplasm of a cell, and its separation into two daughter cells.

Genes annotated directly (2):
- queE (putative 7-carboxy-7-deazaguanine synthase QueE): acts upstream of or within, IMP PMID:27471053
- sulA (cell division inhibitor SulA): acts upstream of or within, IMP PMID:6087326 | involved in, IMP PMID:9501185

Further genes annotated to more specific terms (3):
- cbtA (cytoskeleton-binding toxin CbtA)
- slmA (nucleoid occlusion factor SlmA)
- ymfM (cell division inhibitor YmfM)

Identifier: GO:0032466
Synonyms: down regulation of cytokinesis; down-regulation of cytokinesis; downregulation of cytokinesis
Parent terms: is a negative regulation of cell cycle process; is a regulation of cytokinesis; is a negative regulation of cell division
Regulates: negatively regulates cytokinesis
Child terms with annotated genes: negative regulation of cell septum assembly (1); negative regulation of FtsZ-dependent cytokinesis (3)
